Organism: Homo sapiens
Source: Human Reference Atlas ASCT+B tables
Organ: allen brain
References: Siletti, Kimberly et al. 2022. "Transcriptomic diversity of cell types across the adult human brain." bioRxiv. https://doi.org/10.1101/2022.10.12.511898; https://doi.org/10.1101/2022.10.12.511898

Gene markers (3):
ADAMTS20, BTNL9, EYA2

Cell type: LRL_316, allen brain
Located in: gray matter of hindbrain
